Phenotype: heart rudiment development
Species: Danio rerio
Database: ZFIN single-gene phenotypes, by affected structure or process
Description: The progression of the heart rudiment over time, from its initial formation to the mature structure. The heart rudiment is a cone-like structure that is formed when myocardial progenitor cells of the heart field fuse at the midline. The heart rudiment is the first structure of the heart tube.
Identifier: GO:0003313
Synonyms: heart cone development
Parent terms: is a epithelium development; part of embryonic heart tube development
Child terms with annotated genes: heart rudiment morphogenesis (7)
Aspect: biological process

Genes whose perturbation gives this phenotype (2):
- eif3ba (eukaryotic translation initiation factor 3, subunit Ba): (disrupted) eif3ba<la024215Tg/la024215Tg> ZDB-PUB-130710-52
- nrp2b (neuropilin 2b): (disrupted) nrp2b<pku418Et> ZDB-PUB-130710-52

Further genes annotated to more specific terms (7):
cemip2, meis2b, pbx4, pdgfra, s1pr2, snai1b, spns2
